Bacillus sp. S: curated Gene Ontology annotations
Source: UniProt-GOA
Evidence codes: ISS sequence or structural similarity

phosphoenolpyruvate-protein phosphotransferase activity (molecular function, GO:0008965)
- ptsI (Phosphoenolpyruvate-protein phosphotransferase): enables, ISS
